# regulation of coagulation

Organism: Homo sapiens
Source: Harmonizome dataset GO Biological Process Annotations 2025
Set type: biological process
Association: gene-biological process associations from curated gene annotations
Measurement: association by literature curation

Any process that modulates the frequency, rate or extent of coagulation, the process in which a fluid solution, or part of it, changes into a solid or semisolid mass. (Gene Ontology, GO_0050818)

Genes (15):
CAV1 GP1BA PROC PROCR SERPINE1 SERPINF2 F2R ANGPT1 TTF2 FOXA2 HS3ST5 EPHB2 F2RL1 SLC48A1 ANGPT2

Link: http://amigo.geneontology.org/amigo/term/GO:0050818
